Set: COSYNTROPIN
Species: Homo sapiens
Database: Harmonizome dataset DGIdb Drug Targets 2026
Description: A synthetic peptide that is identical to the 24-amino acid segment at the N-terminal of adrenocorticotropic hormone (corticotropin). A segment similar in all species, it contains the biological activity that stimulates production of corticosteroids in the adrenal cortex. It is used diagnostically to investigate adrenocortical insufficiency. (Chemical Entities of Biological Interest Ontology, CHEBI_3901)
Link: https://dgidb.org/results?searchType=drug&searchTerms=COSYNTROPIN
Set type: drug
Association: protein-drug associations by data aggregation and curation
Measurement: association by data aggregation

Genes (1):
MC2R
